Organism: Mus musculus
Source: Alliance of Genome Resources curated wild-type expression
Aspect: anatomical structure

Genes expressed here (9):
- Bicc1 (BicC family RNA binding protein 1): (TS28, immunohistochemistry) PMID:24594709
- Slc12a1 (solute carrier family 12, member 1): (TS28, immunohistochemistry) PMID:21907141
- Dusp9 (dual specificity phosphatase 9): (TS28, immunohistochemistry) PMID:16135819
- Stk39 (serine/threonine kinase 39): (TS28, immunohistochemistry) PMID:21907141
- Sostdc1 (sclerostin domain containing 1): (TS28, knock-in reporter) PMID:17943079
- Pkd2 (polycystin 2, transient receptor potential cation channel): (TS28, immunohistochemistry) PMID:10409293; (TS27, immunohistochemistry) PMID:10409293
- Oxsr1 (oxidative-stress responsive 1): (TS28, immunohistochemistry) PMID:21907141
- Slc12a3 (solute carrier family 12, member 3): (TS28, immunohistochemistry) PMID:21907141
- Umod (uromodulin): (TS28, immunohistochemistry) PMID:24594709; (TS28, immunohistochemistry) PMID:15496149

Structure: loop of Henle distal straight tubule
Identifier: EMAPA:35512
Parent terms: part of loop of Henle ascending limb
